Organism: Drosophila melanogaster
Source: Alliance of Genome Resources curated wild-type expression

Genes expressed here (1):
- ham (hamlet): (embryonic stage 13, RNA in situ) PMID:12193790; (embryonic stage 13, immunohistochemistry) PMID:12193790

Structure: embryonic thoracic ventral sensory organ precursor cluster group
Any embryonic ventral sensory organ precursor cluster group (FBbt:00059198) that is part of some thoracic segment (FBbt:00000016).
Identifier: FBbt:00001172
Parent terms: is a embryonic ventral sensory organ precursor cluster group; part of embryonic thoracic segment
